# neuropeptide Y metabolic pathway

Organism: Rattus norvegicus
Source: Rat Genome Database Pathway Ontology annotations
Evidence codes: TAS traceable author statement

Those metabolic reactions involved in the synthesis, utilization and/or degradation of neuropeptide Y.

Genes annotated directly (1):
- Npy (neuropeptide Y): TAS PMID:16046456

Identifier: PW:0000448
Parent terms: is a peptide neurotransmitter metabolic pathway
